# Colon C80 PDB:200068 C80 CRC65

Organism: Homo sapiens
Source: Enrichr library ProteomicsDB 2020
Set type: proteins with high abundance in a cell line or tissue by mass spectrometry
Resource: https://www.proteomicsdb.org/

Genes (401):
SEL1L3, TCF7L2, PTRH1, ABHD11, ETHE1, MYO7B, SEPSECS, FABP1, HMGB1, SPICE1, PHF12, PARS2, NDRG2, MMAB, GLB1, FOXP1, ANP32A, KANK1, AKR7A3, DHX32, EEPD1, PPA2, KIAA0319L, ZNF511, IQGAP1,
ZBED1, MANBAL, KRT79, IDH1, FERMT1, RALGAPA2, FAAP100, ADAP1, EHHADH, PPP1R13B, CHDH, ALDH1B1, SEPTIN10, ST14, LTBR, UBXN2A, ARHGEF40, IFITM3, HSD11B2, PLXNB1, BCKDHA, AGPAT2, EVI5, NME6, LPIN3,
SLC26A6, AMACR, CRAT, SFXN4, TSTD1, PALD1, SCAP, UXS1, KRTCAP3, PDK2, CMTM4, CHPT1, MYO10, FCER1G, LGALS3, CDC42EP4, LMO7, LYST, TMED4, TOMM34, LRRK1, S100A14, DIAPH2, RNF170, PIAS2,
FBXL8, GCC2, PFKFB2, CTNNBIP1, SLC67A1, COQ5, TNRC6C, PFKFB3, ACAA1, STXBP6, DYNC1LI2, PDYN, GPT2, GLS2, PRR15L, PRDX5, ACO1, GDF15, TNRC18, NDRG1, BCOR, ZDHHC3, PIK3C2B, ZNF773, POLL,
GIPC2, NUTF2, ALDH4A1, ETFB, CBFA2T2, TMEM161A, MKRN1, JPH1, LRRC57, E2F3, NDFIP2, SELENBP1, SHMT2, FHL2, RAB20, CRYL1, FITM2, BARD1, ZKSCAN1, ERO1A, RGL2, CDH17, GPA33, EPHB3, MOCS2,
ACOX1, TSLIG2, HNF4A, MMACHC, ALKBH7, HDAC8, CEACAM5, WRNIP1, GDPGP1, PHF21A, ANKS4B, ZBTB2, D2HGDH, EPCAM, KHK, JAG1, TSPAN6, HSD17B12, PRR15, ASB9, PHLDA1, LSM4, CEACAM1, CDS1, COXFA4L3,
KDM4C, CAT, FAM162A, PPP1CC, SLC41A3, NEO1, ENGASE, SEMA4B, ARG2, GMDS, LGALS3BP, PTPRF, NMNAT3, NGRN, AGMAT, ITGB8, IDH2, CAPN5, R3HDM4, DDAH1, STARD13, TSC22D1, MYH14, PLEKHA6, PHYH,
ELF3, PEX5, HEPH, EML4, LGALS4, ASXL2, DHRSX, CANT1, ATP1B1, GPX2, HDHD3, CTNNB1, POLG, QSOX1, NEBL, ATP1A1, ITPKA, MACC1, ACSS2, PPP1R1B, USH1C, TRERF1, ALDH6A1, HSD17B4, MAPK13,
FOXP4, ADCK5, DENND4C, ARHGAP39, MUC13, GCHFR, HMGB2, PRSS8, CEACAM6, EPS8L3, GRPEL1, USP54, PARP4, CRTC3, TJP3, UCHL3, ALDOA, MSRB2, LARP6, NT5DC3, ENTPD6, MOCS3, KIAA1191, ZNF316, MYO15B,
KLF5, VIL1, MLX, TRIM2, GNPTAB, FAAH, HPDL, ARFIP1, DBI, ALDH2, SFXN5, TBC1D4, TMEM51, CST3, COX4I1, PLEKHA7, TPRN, DLG1, REPIN1, AVL9, STX17, HIBADH, AGR2, LPIN2, GZF1,
GALNT12, DLG3, CLDN3, ANXA13, CLDN4, RAVER2, SDC4, TGFBR1, BPHL, ACSL5, DPEP1, MCTP2, GSS, NUDT15, CNOT4, SREBF2, PLCD1, SCLY, TSPAN8, TMEM168, TMCC1, SNX30, BAP1, AZGP1, SENP6,
NDEL1, CHMP4B, ABHD14B, ANKRD10, UQCRC1, STX3, BCL2L15, GALNT4, SPHK2, NEK3, SOX9, NACC2, MVP, NUDT12, NIPSNAP2, LRRC1, NCK2, ERP44, ZNF703, TMEM68, RCN1, FBXO11, TST, ATP12A, ARHGEF5,
ZFP62, KCTD14, LZTFL1, PCCB, ACP6, PFKFB4, PGK1, ARHGEF16, VGLL4, ADAT1, YY1AP1, DPCD, UBE3B, SLC12A2, PEX6, CAPN15, GSTK1, KDM3A, KIF16B, PNP, MAOA, TYW5, CA9, ITGB6, ENDOG,
KLHL36, DECR2, STAP2, SORD, SDHAF2, PAXIP1, CES2, PCSK9, AHDC1, PCK1, MLXIP, AK1, PTMS, ACOT11, ZDHHC20, ACAA2, TSPAN1, ABHD6, CADPS, TPI1, IRF2BP1, ACP1, PSME1, FHIP1B, DEPTOR,
HTATIP2, PCCA, NUDT14, BDH1, POLI, PKP2, TJP2, ZDHHC6, TTC21B, AK3, TMT1B, ANKRD22, XIRP2, RASSF7, LIAS, CCDC6, AUH, PACS2, TPCN1, ERCC5, MST1R, GLCE, NAXD, RNF220, WNK2,
PLEKHA1, ECM1, ATP8B1, TXN, DHRS3, PPM1H, NCOA6, SOWAHC, NIPA1, VCP, SMYD2, CAMSAP3, SLCO4A1, ZNF3, PRKAB1, KRT20, TMSB10, ZNF629, MGAT5, ZNF579, ACY1, CTPS2, ENTPD5, UBE2N, ECHS1,
SERPINB6
